abnormal hypoglossal canal morphology
Mus musculus, Mouse Genome Informatics, Mammalian Phenotype annotations of single-gene genotypes

any structural anomaly of the bony canal in the occipital bone through which the hypoglossal nerve emerges from the skull

Identifier: MP:0013824
Synonyms: abnormal anterior condylar canal morphology; abnormal anterior condyloid canal of occipital bone morphology; abnormal anterior condyloid foramen morphology
Parent terms: is a abnormal occipital bone morphology; is a abnormal posterior cranial fossa morphology; is a abnormal cranial foramen morphology
Child terms with annotated genes: small hypoglossal canal (1); absent hypoglossal canal (10)

Genes whose perturbation gives this phenotype (3):
- Actn4 (actinin alpha 4): Actn4<tm1a(EUCOMM)Wtsi>/Actn4<tm1a(EUCOMM)Wtsi>
- Dbn1 (drebrin 1): Dbn1<tm1b(KOMP)Wtsi>/Dbn1<tm1b(KOMP)Wtsi>
- H13 (histocompatibility 13): H13<tm1b(KOMP)Wtsi>/H13<tm1b(KOMP)Wtsi>

Further genes annotated to more specific terms (7):
Prrc2b, Ltap1, Gas1, Sh3pxd2a, D930028M14Rik, Nsun2, Chtop
